Gene set: Cells - EBV-transformed Lymphocytes Female 60-69
Species: Homo sapiens
Database: Enrichr library GTEx Tissues V8 2023
Set type: genes expressed above or below average in a tissue or tissue sample
Resource: https://gtexportal.org/home/

Up-regulated or higher (100):
PCNA, PIF1, PAX5, FAM111B, ESCO2, SIT1, FCRLA, OAS2, EAF2, IFIH1, BATF, GNGT2, POU2F2, ATAD5, PCLAF, PUDP, SLAMF1, HELLS, BORA, RASGRP3, RB1, STAT1, TNFSF9, MX1, EDEM1,
NUP210, BTLA, TNFSF11, TNFRSF13B, FCRL5, MAP4K1, MCM2, PLCG2, OR2B6, TNFRSF8, LY75, AURKB, RUMY4, FEN1, POLQ, SP140, LAX1, CLEC2D, TLR7, IKZF3, APOBEC3G, LTA, ZC3H12D, CD226, PMAIP1,
CD70, WNT10A, MCOLN2, POU2AF1, CD27, E2F7, RUMY3, GPR15, ORC1, RRM2, BFSP2, P2RY10, DNA2, CENPM, MYBL2, IL23R, RUMY1, LGALS14, TNFRSF17, AICDA, NUSAP1, IL21R, PIK3R6, ITGB7, TMSB15B,
BLNK, IRF4, LPXN, RUMY2, MS4A1, TIFA, DEPDC1B, EED, WDFY4, RFC3, TTF2, RAD54B, ITGA4, TCL1A, IRF5, CLEC17A, STAP1, TNF, CD80, BRCA2, CD79A, CD48, PNOC, SLAMF7, CXCR3
